Organism: Mus musculus
Source: TFLink, small- and large-scale evidence (part 1 of 4)

Targets (11425):
Rabepk, Snrnp35, Nfkbib, Nr2c2, Stk4, Gm20479, Nxf1, Cetn3, Bag3, Cactin, Bbs1, Ppp2cb, Gm43517, Kdg4, Bcap29, Psat1, Mre11a, Gm42688, Hint2, Map3k9, Oaz2, Kcnd1, Lrrc58, Ap1b1, Camkmt,
Nfs1, Marcksl1, Srsf7, Rab1a, Rps11, Raph1, Zswim3, Eif2b1, Gnb1, Lrp8, Nhlrc1, Utp14b, Fundc2, Ppp1r12a, Cul4b, Gm26920, Pros1, Prox2, Itfg1, Rnf185, Pcsk4, Pigg, Ccdc137, Igf2bp3, Mrs2,
Ago2, Wrn, Atp6v0d1, Ndel1, Glt6d2, Rock2, Pierce2, Itgb8, Prr14, Pak1ip1, Cdkn3, Katna1, Tmem35b, Gosr1, Suclg1, Ddx42, Wfdc3, Chst15, Fbxl19, Hipk3, Unc5b, Tprn, C1qtnf12, Stx16, Ppcdc,
Glod4, Hsp90b1, Igkv12-89, Hexa, Wdr53, Cep162, Usp1, Slc2a3, Fbxl13, Grb10, Pde4a, Setd1a, Lin7c, Dido1, Zfp39, Kti12, Rnf139, Vav1, Helq, Ube2c, Abhd8, Smim19, Rpap1, Hivep3, Urb1,
Selenok, Phldb2, Snupn, Eya4, Rps6, Zfp949, Yipf2, Galnt6, Srsf9, Camp, Zbtb3, Bcl2l13, Nedd8, Pcbp1, Paqr4, Ahrr, Agl, Tdrd3, Kcnk2, Vwa8, Gstt1, Lemd2, Rnf4, Stx4a, Rce1,
Psmg1, Cd2bp2, Smc4, Crot, Tmem176a, Rfc5, Polr2f, Nectin1, Gpat4, Fbxl14, Cdk10, Tmem143, Tbc1d8, Phip, Trim45, Gkap1, Cdca7l, Haus1, Plaat3, Marchf7, Cfb, Ms4a7, Fbh1, Pfkfb3, Cstdc2,
Sec23ip, Gnl3l, Akirin2, Mafa, Taf6, Tasor2, Farsb, Habp4, Il10, Rtl5, Stard3, Nras, Wsb1, Cept1, Ighj4, 3110001I22Rik, Zbtb47, Pcyt1a, Dusp19, Gm3625, Lonp1, Efl1, Taf8, Mrps26, Camk2b,
Gsta4, 2810408A11Rik, Gm20532, Rnf166, Unc119b, Tmem115, Mphosph10, Pip4k2a, Pdss2, Cln5, Glipr2, Nxn, Hspb6, Slc39a10, Tmem42, Batf3, Tsc2, Ubp1, Tbrg1, Zfc3h1, Icmt, Mycbp, Galns, Gm10521, Slc25a44,
Pnn, Snx7, Tbxa2r, Rpl27, Ipcef1, Smurf1, Gpn2, Mcm3ap, Ndufb4, Cdc42bpb, Tmem132a, Ubl7, Smad2, Borcs6, Rtkn2, Mon1a, Manea, Ppfia3, Tox4, Pigs, Cd109, Rbm43, Ndufa10, Ticrr, Chaf1a,
Stk10, Vcf2, Gli1, Kpna6, Rad51, Psmd10, Carinh, Atr, Desi1, Fads1, Phf20l1, Aar2, BC051665, Selenbp1, Ttc32, Naa12, Ehhadh, Bag2, Washc4, Tnpo1, Cdkal1, Diras2, Tbl2, Tyms, Jam2,
Wiz, Cdr2, Eps15l1, B4galt7, Ctnna3, Zfp784, Zfp507, Cd72, Rnf187, Rab3d, Dbn1, Prelid3a, Atp6v1e1, Tmco4, Idh3a, Gtf3c4, Btk, Pgam1, Rassf7, Zfp608, Mrpl13, Scyl3, Afap1, Selenow, Sec62,
Gyg1, Ndufs6, Edc4, Commd8, Wipf1, Zfp60, Dbf4, Rnf111, Tsen2, Dstyk, Vma12, Lpcat3, Pstk, Wdr24, Tmem170, Hnrnph1, Msrb2, Tmem214, Zbtb34, Snap47, Ahnak, Zfp598, Dnase1l1, Aldh3a2, Grhpr,
Axin1, Dcaf6, Ocln, Heyl, Togaram1, Gm17651, Itgav, Ehmt2, Ehd2, Mrpl39, 2010109A12Rik, Ilkap, Babam1, Smndc1, Ssbp3, Arl16, Draxin, Irgm2, Pitx3, Paxx, Cd48, Cfap46, Lypla2, Chrnb2, Phc2,
Lmtk2, Ap3s2, Ccar1, Tmem259, Cabp1, Cfap210, Cadm1, Dcun1d4, Ezh1, Zfand3, Yy1, Irak3, Spop, Rasal2, Pwwp2b, Eif3k, H2ac8, Pi4k2b, Ifi47, Eya3, Zfp82, Zbtb48, Zfp36, Mapk1ip1l, Phactr2,
Cdh24, Ugt1a6a, Fancf, Josd2, Cdo1, Hk2, Arpc1b, Nit1, Wdr7, Grm6, Sema4b, Zfp688, Rbfa, Dusp2, Fcsk, Sav1, Smarcal1, Gars1, Whr1, Adamts6, Irf2bpl, Shf, Zbtb10, Eri1, Clcn6,
Cuta, Tmtc2, Bin3, Tcte2, Sars1, Fgd6, Cnn3, Borcs5, Zfp644, 4930550C14Rik, Cpsf6, Tmem184a, Trappc12, Pik3r5, Riok3, Npff, Prrg1, Nav2, Katnal2, Ptprs, Pxylp1, Pgm2, Insl6, Ckap4, Twf1,
Vdr, Kif14, Pus3, Taf1d, Ankrd17, Cd302, Nfu1, Mef2d, Apba1, Sin3a, Msh5, Fancd2, Ttll9, Smim33, Pitrm1, Tufm, Agbl3, Glul, Fndc3b, Supt20, Gdap2, Aldh16a1, Hoxa4, Gnaq, Rcc2,
Stk36, Amz2, Tmem268, Rhbdd1, Uri1, Usp2, Ccdc159, BC051142, Fam72a, Asf1a, Lrch1, Polg, Zfyve16, Gm44503, Tnfrsf14, Luc7l, Mettl18, Tpst1, Farsa, Armc10, Rcn2, Creld2, Lynx1, Mme, Cabin1,
Zfp677, Neurl2, Tmed10, Ccl22, Tssk6, Or51k1, Mnt, Hnrnph2, Adgrl1, Dvl3, Erlin2, Ift38, Cbx2, Yae1d1, Sdcbp, Ccdc74a, Ppp1r18, Zfp239, Met, Casp3, Atp1b3, Gpr68, Esyt2, Pradc1, Asap1,
Vps50, Kif13a, Spry2, Aplf, Skil, Cog2, Supt16, Lrba, Coq10a, Mcrip1, Sstr2, Prpf3, Plec, Mthfd2, Ric1, Atp5pd, Prmt2, Adamtsl5, Zfp142, Iqcc, Acbd6, Gng7, Zfp141, Lair1, Kctd6,
Rcan1, Rnf114, A630023A22Rik, Prpf40a, Cenpc1, Ido2, Tubb6, Ino80c, Caprin2, Terf1, Rpl18, Commd9, Cebpa, Ifnlr1, Epb41l4b, Ankle1, Tctn1, Gemin4, Sf3b2, Hlx, Traf5, Fam193a, Ivd, Spata17, Klhl12,
Crlf1, Wdr4, Rnasel, Ncor2, Tmem263, Cul3, Sppl3, Dnajc3, Coq7, Pfkp, Ubxn6, Arsk, Tango6, Eif4a2, Timeless, Nudt14, Bcl7b, Nfic, Naa20, Creb1, Bmi1, Tusc3, Pdgfa, Akr1b10, Casz1,
Ints6l, Zfp346, Gm10306, Adam17, Kbtbd2, Slc35a3, Ldha, Thap11, Uba5, Cks1b, Snx19, Fbxw17, Ptbp1, Pts, Rad51ap1, Qser1, Pus7l, Anp32b, Ryk, Pygo2, Nup43, Mapk13, Ilk, Pnpla7, Trim14,
Hccs, Cdk12, Rnf141, Ighd1-1, Zfp994, Tmem167, Rnf41, Gm37988, Tbce, Adnp, Wdr82, Hnrnpd, Zfp449, Otulin, Erlin1, Pmepa1, Itgax, Gimap8, Mphosph6, Psmb3, Nans, Mttp, Rpgrip1, Ssr3, Xrcc3,
Hnrnpa3, Arrb2, Uchl3, Ms4a6b, Kpna7, Abitram, Pdlim1, Noc2l, Dctd, Psmd6, Mns1, Bbx, Itga4, H2az2, Trmu, Fcrla, Ccny, Ice2, Pms2, Aqp3, Nrxn1, Cop1, Rwdd3, Smc1a, Bnip1,
Spef1l, Gid4, Meig1, Cdc42, Wdfy3, Tlr7, Cd300lf, Eps8l1, Nopchap1, Ext1, Rere, Grk2, Fhip1b, Ufl1, Dnajb5, Tgfbi, Nosip, Stard6, Usp4, Teddm2, Arv1, Eif4ebp1, Pik3r3, Tzmp1, Sgsm3,
Uqcrq, Gm6034, Cwc25, Lrrd1, Ccdc110, Actn4, S100a4, AI854703, Dolpp1, Xxylt1, Mark2, Ifna4, Ctcf, Tbc1d9b, Srarp, Ran, Rps19bp1, Lipt1, Sesn2, Thbd, Sqstm1, G3bp1, Tspo, Cab39, Rbm8a,
Mknk2, Camk1d, Hipk1, Gcnt4, Syne2, Arhgef10, Mybbp1a, Tbc1d10a, Riox2, Camsap1, Ly6d, Tmem150a, Arhgap4, Cpsf2, Arx, Rnf138, Cramp1, Lrrc63, Mmp27, Hpse, H2-DMa, Cox8a, Stpg1, Mak16, Eif2ak1,
Bpnt2, Agbl2, Trmo, Art5, Lhx6, Ddx19b, Kif18b, Ppp2ca, Rab9, Ubxn1, Lysmd1, Zfp867, Itpr3, Ivns1abp, Septin2, Zfp940, Vsig10, Dhps, Fcf1, Mgrn1, Plekha5, Nampt, Cfap52, Slc25a14, Tbx18,
Saraf, Adnp2, Enpp1, Zfp286, Cd2, Metrn, Exoc3l4, Xpo5, 4933406P04Rik, Pofut1, Atp5f1d, Gsto2, Polr2j, Dok4, Dusp18, Prdx3, Mrpl15, Boll, Lmf2, Baz2a, C8g, Fam76b, Miip, Cd40, Zdhhc13,
Klc1, Hps4, Rtn4rl1, Lhfpl7, Aph1a, Akr1e1, Cnot4, Tm9sf2, Chchd1, Isoc2a, Clec2i, Wdr93, Frmd4b, Wdr46, Alkbh4, Trim7, Ywhae, Rnf19b, Ppp2r3d, Ak9, Setdb2, Septin1, Ptbp2, Vps72, Zbed4,
Rasl10a, Dhx16, Stn1, Trafd1, Tut1, Igkv19-93, Zic1, Gab3, Cxcr5, Kptn, Bnip3, Arid2, Pi4k2a, Cdc42se2, Ttll5, Tacc1, Tfb2m, Klhl9, Lyplal1, Tmem163, Samd8, Gng5, Ndufb10, Zfp143, Cbr1,
G6pc3, Trex1, Diaph1, Grn, Sh2d1b1, Map3k3, Il4, Mmp17, Tmppe, Saal1, Jun, Ilf3, Gabarapl2, Cblc, Poll, Cox4i1, Fdxr, Lpar2, Gm20458, Pick1, Nop16, Ptms, Tmtc4, Hmgcr, Card19,
Coq5, Copb1, Ciz1, Mettl27, Ctu2, Msgn1, Garre1, Mpc1, Zfp617, Slc2a4, Ppard, Pex26, Bfar, Vapb, Diaph3, Blzf1, 4930404H24Rik, Mier2, Notch4, Strip2, Rpp38, Dda1, Capn3, Adprs, Mrpl55,
Ankrd53, Ier5, Kbtbd7, Decr2, Bax, Rps28, Vps36, Pml, Nr1h3, Acadm, Fancg, Cox5b, Gpam, Cd63, Cnot8, Svil, Akap13, Zc3h15, Cdk20, Actr1a, Mlxip, Ptpdc1, Rnf44, Scnm1, Timm44,
Ssmem1, Gcc1, Mrps34, Tmem160, R3hdm4, Copg2, Tmem177, Btbd1, Timm13, Dynlt1, Cox15, Tm9sf4, Plekhm2, Ttc28, Plcg1, Sdhaf3, Parg, Tex9, Adrb2, Ube2n, Luc7l2, Arhgef17, Uros, Ppp2r5e, 9130008F23Rik,
Mix23, Egln3, Grm8, Tmem87a, Mtco2, Fam234a, Anxa6, Gpatch3, Commd3, Gpr142, Zc3h4, Rfc1, Neil2, Rnf13, Wfs1, Sympk, Pold2, Arglu1, Snrpd1, Agrp, Rhbdf2, H2ac10, Tusc1, Zbtb45, Mrpl40,
Atxn7l3, Wdr55, Gbp7, Nudcd1, Rab13, Mrps33, Cd151, Serp2, Spi1, Tarbp1, Xrn1, Psip1, Mbd5, Zkscan5, Acvr2a, Ppp2r2a, Ccl3, Ybey, Rbbp4, Ctps2, Ss18, Ppm1m, Cd81, Usp37, Rnf126,
Rdh11, Edrf1, Hspa1a, Mitd1, Nup188, Grpel2, Farp1, Trim30d, Ly6a, Klf2, Il2ra, Rtel1, Mcph1, H1f0, Tomm34, Chchd2l2, Tgfbr2, Slc9a7, Cage1, Numbl, Edc3, Vhl, Rsrp1, Mfsd2a, Tbp,
Vta1, Epsti1, Gm20517, Igkv10-95, Capza2, Fabp5, H2-Eb1, F930017D23Rik, Rbm15b, Tmem198b, Fam53a, Erp27, Hnrnpc, Sirt7, Ammecr1, Nek7, Col13a1, Zbtb2, Rps24, Fsip1, Slc39a11, Sumo2, Slc25a13, Klhdc1, Alg8,
Med27, Dock1, Cass4, Acly, Xaf1, Tmem135, Hspa1b, Ddx59, Dbi, Lipg, Ascc1, Bbip1, Mrps31, Bspry, Copb2, Rab20, Zmynd19, Xiap, Tardbp, Zfp935, Vkorc1l1, Myh10, Fbxo47, Coil, Atox1,
Cenpp, Gatad2b, Taz, Pcmtd2, Kctd9, Nr2f2, Usp25, Mtpap, Ccdc87, Atad5, Pgbd1, Trim32, Letm1, Fzd8, Icam5, Rab37, Nfx1, Kif4, Gng8, Tspan2, Rbms3, Rtkn, Serpina3i, Psma4, Fastkd2,
Psmb4, Traf2, H2bc18, Iqank1, P2ry14, Tbk1, D630045J12Rik, Gpr183, Acot11, Stam, Mark4, Cacna1b, Ppp2r3a, Ptafr, Sertad2, Rnf6, Tnrc6b, Trappc4, Phlda3, Lamtor4, Coq2, Nfxl1, Eri2, Rhoa, St6gal1,
Rdh12, Rttn, Skap2, Zfp672, Slc45a4, Mrpl44, Oit3, Slc35e2, Cox7a2, Dnajc18, Snu13, A830031A19Rik, Hsh2d, Ankrd40, Tmem154, Pik3r4, Sapcd1, Dhx9, Dcps, Sumo1, Dpy19l1, Slc17a5, Ccnd3, Ell3, Tpst2,
Bcl6, Ercc2, Lhfpl6, Zfp563, Ifit1bl1, Ess2, Rufy1, Trim16, Cep89, Golim4, Ndufa1, Lyrm2, Plekha8, Ndufb8, Slc9d1, Kif2c, Sgsh, Thoc3, Atosb, Moap1, Rpl12, Fscn2, Eef1g, Aplp2, Srrd,
Rnf10, Set, H2ac6, Pdp2, Ilf2, Ccdc38, Slc35e1, Acsbg1, Myo1g, Zfp575, Fes, Bdh1, Mllt3, Dlx1, Tmem165, Itgb4, Zmynd10, Rabggtb, Mzf1, Sel1l, Ywhaq, Rilpl2, Tha1, Smad6, Zhx2,
Tmem267, 1110004F10Rik, Klhl24, Zfp438, Wipi2, Tep1, Rbks, Tesk1, Mtus2, Lzts2, Ddhd2, Ppp1r37, Zfp280b, Hpgds, Ccdc89, Relb, Plekhf1, Lonrf1, Rfx7, Apeh, Fam220a, H6pd, Ssbp2, Tbcel, Pidd1,
Zbtb7b, Pkia, Rps4x, Wdfy1, Eif5a, Tcta, Slc36a1, Mipol1, Ccr7, Ccer2, Drc10, Nck1, Def8, Aimp1, Zfp426, Cfap53, Htatsf1, Lsr, Pja1, Wasl, Lsm14a, Ildr1, Mier3, Rad54l, Fbxo4,
Ssbp4, Tmem59, Scmh1, Wdfy4, Pam, Dennd6a, Itfg2, Ndufs2, Prr12, Slc52a2, Asl, Pdp1, Epb41l1, Irf8, Ugcg, Actr2, Ctsc, Smc3, Nat2, Phgdh, Cpq, P2rx7, Pfkfb1, Tnrc6c, Mrps23,
Aamdc, Oxld1, Ppfia4, Suv39h1, Txnl4b, 2310057M21Rik, Ubl4a, Tuba1c, U2af1, Slf2, Arhgap35, Npc1, Lats1, Abca13, Slain1, Igkv12-98, Scd1, Mkks, Cnst, Stard10, Mrpl48, Gm42791, Snrk, Ca12, Itga6,
Pglyrp1, Ckap2, Pom121, Zxdc, S100a3, Surf2, Tmub1, Laptm4a, Tnfrsf22, Slc25a20, Pbx3, Rac3, Nod2, Kidins220, Clip2, Zkscan14, Dnajb2, Ctu1, Arid5a, Arhgap12, Klhl42, Flna, Eif4ebp2, Ubtd2, Ftl1,
Cxxc1, Hhat, Or10ak9, Plekhg1, Uqcc6, Dennd1b, Ethe1, Optn, H2bc9, Fcho2, Nudt6, Ap1s3, Sec14l1, G3bp2, Ipo5, Ncoa7, Spag4, Fbxo44, Plekhb1, Morc2a, Lhx2, Actr6, Ptpn7, Tal2, Aggf1,
Dnaaf5, Acp6, Cers1, Nab1, Zkscan8, Ndufaf8, Mapk3, Pogz, Ska3, Sowahc, Slc15a3, Msantd2, Mettl1, R3hdm2, Slc25a30, Xbp1, Fndc10, Rictor, Ypel2, Nudt7, Siah2, Dnajc2, Nckap1l, Lima1, Atg10,
Foxj2, Rbm42, Ubl5, Mogat1, Sbno1, Mms22l, Nus1, Snx12, Mc5r, Bsdc1, Airim, Hs6st1, Kctd13, Agpat3, Hikeshi, Fasl, Lmna, Maea, Acot2, Csnk1d, Ube2e1, Dnajc12, Nsun6, Zfp146, Lrrc39,
Ccdc107, Stxbp4, Tmem141, Lrrc59, Dync1li2, Cd22, Tcim, Smagp, Sp3, Trir, Ncapg, Guk1, Armc9, Ppp1r9b, Nr2e1, Oas1b, Ndufaf6, Trim5, Mtnd3, Raf1, Acsl4, Akap17b, Abhd17b, Vwa1, Epha7,
Cdc50a, Fbxo22, Cep70, Anxa1, Mtx2, Atxn7l3b, Fip1l1, Igkv12-46, Nutf2, Cep57, Fbxo3, Sbf2, Larp1, Gatd3a, Wars2, Gsap, Sbk1, Ssr1, Ca2, Tomm5, Imp4, Gale, Lyrm1, Lpxn, Cdc42se1,
Cldn10, Sptlc1, Pon2, Ubr1, Gk5, Epn1, Ddx50, Pnpo, Eif5b, Nlrc3, Snrpe, Laptm4b, Exosc3, Trim2, Hipk2, Lmbrd1, Rrn3, Nrros, Diablo, Mink1, Gmppa, Rab3a, Gpd1, Ncoa6, Zfp558,
Nuf2, Phf1, Actr3b, Odc1, Arpc5l, Rbm41, Apex2, Slc44a3, Rrh, Cdc123, Snx4, Hars1, Usf1, Rhob, Abhd10, Plscr1, Lrguk, Spout1, Csf1, Frg1, St3gal6, Lilra6, Ccdc39, Rasgrp1, Hbb-bh1,
Usp30, Snx1, Swt1, Rps8, Retreg3, Pi4kb, Zfp62, Blm, Ociad1, Il1r1, Arap1, Il16, Smarcb1, Ndnf, Ginm1, Dcaf13, Zfp511, Tm6sf1, Commd10, Ndufb5, Atp5mc1, Kras, Piga, Tctn3, Ankrd27,
Gm12258, Zfp759, Fosb, Kntc1, Pacs1, Pramel12, Sos2, Eml2, Ly96, Pank3, Socs1, Sem1, Col4a1, Amd1, Prss12, Tbl3, Krit1, Msl2, N4bp2l1, Phxr2, Zfp148, Srp68, Naa15, Nudt18, Eif4g1,
Ccrl2, Wee1, Tamalin, Upp1, Gins4, Zfp740, Twnk, Smad3, Slc35d1, Zmat2, Abhd17a, Ankrd60, Ccnf, Zbtb43, Blvrb, Zfp84, Hspa8, Arhgap11a, Faah, Mid1ip1, Atp5mj, Jkamp, Mad2l1bp, Ndufv3, Tnks2,
Tomm20, Marveld2, Ccr9, Myo1d, Gpr84, Dnajc24, Cetn4, Jaml, Myo9a, Tigit, Nmrk1, Exo1, Hif3a, Ak3, Hoxa5, Klhl36, Carnmt1, Slc12a2, Rbm10, Dph7, Aste1, Mettl16, Olfml2a, Triap1, Osgin2,
Flot2, Slc19a1, Ogg1, Gm20431, Max, Vma21, Chuk, Kif3a, Fam168b, Uqcrb, Pnpla8, Tnfaip8l1, Znhit6, Ublcp1, Pold1, Ercc3, Muc1, Recql4, Atp5me, H2ac23, Baz2b, Rdh10, Tmem18, Bach2, Rufy3,
Gxylt2, Chd1, Zmynd8, Sacs, Nme3, Ccnd2, Galr3, Chn2, Decr1, Setd3, Prim2, Prg3, Krt19, Rnps1, Cep95, Syk, 2610021A01Rik, Tmem185a, Retreg1, Fam222a, Mpzl1, Nrde2, Rpl37a, Bard1, Dis3,
AY074887, Tes, Lysmd2, Cdc25c, Rgcc, Purg, Gm10912, Ttc41, Fgfrl1, Aloxe3, Mtm1, Lrig3, Tmem218, Gstcd, Lrrc51, Prorp, Rusf1, Klhl7, E2f4, Stard3nl, Zcchc18, Wbp1l, 4930535I16Rik, Rhbdf1, Tmem116,
Ints14, Stip1, Slc25a17, Fnip2, Syngr2, Aldh2, Snapin, Ckap2l, Cd68, Agpat4, Nptn, Sema3a, Cops8, Ark2n, Psma6, Lpin2, Aqp9, Brme1, Fads2, Ntn3, Mbnl2, Spidr, Cdc42bpa, Snrpb, Dock9,
Tmem175, Denr, Cmah, Recql, Best2, Emc6, Usp46, Ddx60, Ighd, Slc68a1, Pkd1, Cenpv, Polr1d, Tsen54, 4933427D14Rik, Slc25a45, Arhgap30, Tmem221, Pde9a, Snx10, Arih1, Tmem60, Hsd17b10, Plat, Erg28,
Nlrp10, Cntd1, Galm, Stt3b, Cenpt, Selplg, Neu3, Sod2, Agap1, Nol12, Palld, Cyfip2, Dynlrb2, Klhdc9, Nt5dc3, Sesn1, Cers4, Abhd14b, Herc3, Rnf34, Insig2, Eif4e2, Otud5, Mapkbp1, Ptrh2,
Abcg3, Purb, Tnnt1, Naxd, Junb, Frmd6, Mok, B2m, Smoc1, Marchf6, Safb, Sdr39u1, Amn1, Cmip, Fas, Emg1, Rpp30, Rpn1, Ttc27, Inpp1, Taf15, Prr29, Gfpt2, Foxred1, Ipmk,
Agps, Nos2, Plpp6, Gm7008, Fam219a, Washc1, Fbxo32, Pole4, Gba2, Cd200, Atp11c, Zfp932, Ndufb7, Nkapl, Tle1, Adat3, Fbxl8, Atp6v1c1, Ets2, Git2, Rcc1, Tedc1, Bcl2l12, Shc1, Pou2f1,
Mical1, Mrpl34, Dcaf5, Myo1c, Pcyt2, Cdkn2c, Dhfr, Ift88, Rcl1, Arl2bp, Dph5, Neil1, Pla2g7, Sh2d3c, Tle4, Ramp2, Mettl8, Kif9, Pskh1, Ap4s1, Zfp275, Ccdc17, E2f2, Rfc2, Arnt,
Itm2c, Fam89b, Ppm1e, Klhl31, Cables2, Nrf1, Agrn, Ube2g1, Rbms1, Acsf3, Pde4b, Pdcd6, Atxn7l2, Stum, Tbc1d2, Mest, Slc7a6os, Tdrkh, Psmb9, Ptger4, Ddr2, Zfp574, Cfap251, Rccd1, Rbm44,
Mlkl, Ets1, Igsf6, Alg11, Mdm4, Gcdh, Pcdh1, Scamp4, Sertad3, Ppm1b, Myo10, Rwdd2b, Serhl, Tubgcp4, Pced1b, Fxyd5, Utp25, Commd2, Lcmt1, Usp22, Dusp3, Zc3hav1l, Pacrgl, Kdm4d, Gramd1c,
Tsga10, Epn2, Ino80d, Usp35, Ccdc88c, Lipt2, Dus2, Homer3, Mrps11, Rnf215, Ltb, Upf3a, Cbfa2t2, Pfkm, Fbxo28, Zfp619, Shld2, Abcg2, Prf1, Adamts14, Ankrd54, Cnot7, Smim30, Nin, Emc7,
Cops7a, Mecom, Cnpy3, Rbx1, Slc6a20a, Zfp516, Zfp322a, Hoxa9, Gramd2a, Zfp1, Shroom2, Nucks1, Hbb-bs, Fmnl3, Gem, Arhgap42, Vrk1, Ppp1r15b, Map3k14, Vim, Nt5c3, Iglc2, Ubc, Col23a1, Mfsd2b,
Slc39a6, Acot8, Or2v1, Ndufa2, Adck2, Clk3, Tacc3, Dll1, Hivep2, Lbx1, Hsd3b7, Rai1, H2ac20, Ccnk, Zfp128, Ggh, Psen2, Galnt4, Atp2a2, Bcl6b, Cul2, Wnt5a, Pde4dip, Zfpm2, Mri1,
Cabcoco1, Smpd2, Tatdn3, Sema6c, Zfp119a, Psmd12, Plxna3, Dnajb13, Rrp1b, Slf1, Gtf2f2, Pex7, Mtrr, Igkv10-96, Ubash3a, H2bc21, Izumo4, Cd46, Elp6, Ptbp3, Tefm, Or12e8, Mapre2, Cdk5r1, Suds3,
Zfp719, Srd5a3, Ecd, Nufip2, Itprip, Ube2l6, Mocos, Slu7, Ppp4c, Uhmk1, Zfp493, Jup, Slc41a2, Tbc1d4, Chchd4, Anapc7, Tmem128, Pef1, Acad10, Ier3, Cracr2a, Kctd10, Tyro3, Naa30, Cflar,
Sc5d, Ssrp1, E130208F15Rik, Adap1, Mbtps1, Lonp2, Iqcb1, Paip2b, Tcp11l1, Garem1, Slamf7, Naa50, Slc2a5, Trip12, Gpatch4, Prkag1, Saysd1, Borcs8, L2hgdh, Prrx1, Cdc27, Qtman, Tmem71, Igkv8-21, Pemt,
Col15a1, Resf1, Ctxn1, Polr2b, Parp6, Morc3, Vav3, Slc75a1, Uba3, Fcgr2b, Cdk5rap1, Galnt3, Hectd1, Deaf1, B4galt1, Kifbp, Zkscan3, Rplp2, Mpnd, Armcx4, Dglucy, Katnip, Akap1, Ino80b, Pqbp1,
Zfp607b, Hexd, Trim37, Arsb, Sephs2, Prim1, Guf1, Lats2, Mrpl51, Prdm11, Gngt2, Clhc1, Med21, Tlcd3a, Wdr45, Tnfrsf12a, Txlnb, Myc, Zfp658, Mertk, Ppp1cc, Nasp, Mad1l1, Trrap, Chkb,
Usp39, Tmub2, Dusp16, Ebf1, Prkab2, Spryd4, Lins1, Rrp9, Alg2, Irak4, Polr2h, Zfp790, Ttc38, Nudt17, Hic2, Hes1, Homez, Ccser2, Pdap1, Ube3d, Bambi, Smarca4, Abi3, Dnajc19, Kiz,
Spata13, Bad, Sdhc, Bmpr2, Plekhf2, Exoc2, Hs3st3b1, Spaca6, Srgn, Actr8, Dctn3, Rangap1, Zfp866, Ywhab, Ppfibp2, Fbxl3, Nae1, Prpf18, Tbc1d16, Kifc1, Picalm, Nob1, Slc31a1, Ccdc88a, Cebpg,
Susd3, Ncstn, Stxbp2, Zfp804a, Evl, C1qtnf6, Hmgb3, Pdrg1, Spaca1, Cdkl2, Fth1, Dclre1c, Hps1, Map4k2, Hspa2, Mtfp1, Pcdh7, Alkbh3, Tdg, Kif2a, Bet1l, Ccdc57, Myl6, Vac14, Samtor,
Hbegf, BC049762, Snx20, 2200002D01Rik, Snx32, Tgfbrap1, Rps6ka5, Eed, Atf6b, Rnf216, Ctsa, Hmgcs1, Ptpn5, Tmem231, Il12rb1, Rpl30, Gm10800, Cfap119, Hibch, Pomp, Lat2, Dynlrb1, Dbp, Col11a2, Mrpl28,
Dynll1, Mrps35, Zfp879, Akna, Scube1, Zfp428, Cpap, Vps33a, B9d1, Fgfbp3, Rnf146, Parvg, Gjb3, Abhd14a, Tsc22d2, Kcnn4, Klf7, Castor1, Erc1, Fbxw5, Rps6kb1, Ifit1bl2, Adck5, Csnk1g1, Atxn1,
Slc1a2, Tnfrsf13b, Hey2, Sptbn4, Ppp2r1b, Trmt44, Gigyf2, Txndc11, Zfp943, Rnf113a1, Fance, Upp2, Jmjd4, Apobr, Rassf5, Bcl3, Pex12, Cdc5l, Cdca5, Ssr4, Cpne2, Igkv9-120, Dmac2l, Pet100, Pdxk,
1810024B03Rik, Ube2q1, Ptch1, Kdm5c, Trpm2, Fhad1, Mab21l2, Dbnl, Tram2, Arhgap9, Stx8, Csf2rb, Sirt6, Lgals1, Prkd3, Adam10, Map3k4, Stx12, Matk, Adam9, Cmtr2, Araf, Mrps25, Sgpl1, Kcnj1,
Bola3, Arf2, Cyp2u1, Nudt16l1, Nipsnap1, Ppp1r12b, Lzic, Ankrd44, Abtb1, Tfb1m, Arhgap19, Sestd1, Dgcr6, Caskin2, Gtpbp2, Zfp952, Dld, Slc30a4, Pspc1, Coprs, Bcl11b, Bpgm, Taco1, Iqgap1, Hyls1,
Fkbp3, Cmpk1, Azin1, Slc60a1, Mcf2l, Mtnd2, Trmt13, Vps8, Dmwd, Sema3b, Plod1, Arl4c, Disp1, Slc30a7, Rras, Ssr2, Bdnf, Lrp2bp, Nipal1, Gpsm2, Pllp, Lrrc43, Fitm2, Pptc7, Htatip2,
Clcn4, Cyp4v3, Specc1, Pim3, Edf1, Rnf217, Fhip2a, Phf23, Ptp4a1, Trappc13, Rrp8, Fos, Eif2s2, Slc38a6, Gpatch1, Ca11, Zfp65, Parl, Map3k2, Dnaaf2, Cdk6, Cdr2l, Klhl18, Gm42878, Pnrc2,
Rbpjl, Rbm17, Nck2, Mindy2, Lap3, Eif3c, Timm17b, Brap, Zfr2, Ndufb2, Tlk2, Mapk8, Naxe, Ndufaf1, Gm5468, Tom1l1, Rock1, Ppat, Noct, Fgfr1op2, Tomm6, Gstm1, Phf5a, Epo, Luzp1,
Top2a, Tnfrsf1b, Taf1, Cdkl4, Oxsr1, Fanci, Cdc7, Ctc1, Rbm18, Cluh, Mllt11, Cstf2, Gm5113, Abcg4, Ilrun, Cenpi, Igkv1-88, Phospho1, Hcfc1, Cacna1s, Inpp5d, Ddx51, Kif1c, Camkk2, Atp6v1a,
Psmd11, Gan, Acss2, Trim34b, Cops9, St3gal3, Apool, Zc3h12a, Vars1, Rpl23a, Ubqln4, Lpin3, Hs6st2, Fam13b, Ints11, Drc5, Stk24, Klrb1c, Xk, Endov, H2ac25, Itprid2, Tmc6, Anks6, Nudt9,
Gpr174, Lbh, Uqcr11, Dync2h1, Cox19, Sinhcaf, Septin10, Npat, Il12a, Prkcg, Rpl7, Ddx27, Cep19, Phka1, Pmaip1, Mrps18a, Zfp623, Avpr2, Znrf1, Tomm22, Fasn, Rbm11, Kcnc3, Dgat2, Tpcn1,
Josd1, Spcs1, Mrps12, Prxl2b, Lsm1, Ier3ip1, Mid2, Nsun5, Chmp4b, Top2b, F2rl1, Evi5l, Rnaset2a, Cd274, Dap3, Arhgdib, Cdc73, Runx2, M6pr, Nucleolin, Mmaa, Utp3, Pfn1, Frmd4a, Ttc1,
Pik3c2a, Dusp5, Pomk, Pet117, Ggps1, Mcm7, Sugt1, Napb, Uqcrh, Relt, Tubgcp5, Bola2, Pld2, Rps25, Dctn6, Rcor3, Kcnk13, Lnpep, Faim, Hcfc1r1, Gpr3, Taf6l, Akirin1, Etv1, Ceacam1,
Dpy19l3, Ro60, Dnajc15, Gdpgp1, Niban2, Nme4, Traf3ip2, Appl1, Zcchc10, Sh2d6, Rpp14, Lrp10, Gpatch2l, Tpgs2, Cisd1, Dapk2, Tlr4, Vps54, Lrrc28, Tcp1, Zfp207, Stx6, Trim17, Atp6v0b, Ccdc28a,
Larp4b, Pcbd2, Tnpo2, Rsph3b, Dpm1, Usp21, Sp5, Zdhhc18, Runx3, Cdkn1b, Nat9, Tmem131, Ubiad1, Hes2, Zfp791, Vps13b, Zfp113, Parp14, Ccin, Metap1, Hdac9, Acbd5, Nek2, Hspa9, Itgb1,
Cars1, Irak2, Slc35f5, Sh3pxd2b, Spp1, Myadml2, Prpsap2, Kif21b, Slc29a2, Grap, Zfp474, Atp5f1c, Rom1, Pwp1, Orai3, Fgf20, Hmgb1, Pigk, Btn2a2, Nmt1, Mgat4a, Cimip2a, Tor1a, Lbr, Ptpn22,
Taf12, Eif3b, Zfp24, Eno4, Fancl, Gatb, Wdr26, Eme1, Itpripl1, Tex15, Lacc1, Pym1, Pik3c3, Rgs9, Prps1, Dnaaf4, Acer3, Gpr155, Ccdc85c, Gm10961, Ssh3, Ddb1, Txlng, Elovl4, H2ac11,
Dcp1a, Mettl25, Nckap5l, Iglj4, Orm2, Ppil6, Zfp961, Fntb, Camk2d, Tpm1, Slc38a1, Pias4, Soat1, Ogfrl1, Med17, Cep250, Elmod2, Adgre1, Rnf113a2, Tigd2, Cd1d2, Rnf213, Nabp2, Rassf6, Rasa4,
Irf1, Ms4a4c, Rtn4, Hes5, Trim44, Mllt6, Kbtbd3, Sdc4, Trmt2a, Traf7, Slc25a28, Ttc9c, Fkbp1b, Bltp3a, Wars1, BC024978, Atad3a, Usp24, Atp5mf, Ints10, Zfp335, Scaf4, Setd6, Atg4a, Kcnip2,
Jpt1, Cxxc5, Slc66a1, Tsn, Tmem156, Cfap97, Rasd2, Hmox1, Igkv2-109, Nkrf, Cdc14a, Clec4a3, Zfp458, Rpain, Scara5, Ppm1k, Slc16a10, Slc25a36, Npm1, Lrpap1, Atp6v1b2, Cltb, Bricd5, Rab5a, Ears2,
Smarcad1, Evi2a, Wdr5b, Psg16, Gmfb, Baiap2, St3gal2, Aaas, Add3, Cpeb4, Samm50, Slfn2, Uba1, Cyb5rl, Btbd16, Slc26a2, Nisch, Arhgap21, Arl2, Zfp212, Zbtb17, Edem3, Rnaseh2a, Txnrd1, Lman1l,
Septin6, Btrc, Arpc3, B3galt6, Ddx54, Gm29427, Ubqln1, Il10rb, Immp2l, Tph2, Daglb, Asph, Cep76, Uqcc4, Cplane2, Pisd, Elovl5, Tmem216, Snx24, Hnrnpr, Ube2z, Dcxr, Ube2a, Ireb2, Apc,
Raver1, Mrm3, Gfi1b, Gapdh, Fktn, Irf2bp2, Ramp1, Msmo1, Adss1, Mei4, Angptl4, Rbm22, Lxn, Tas1r1, Slc25a1, Gar1, Dzank1, Stard4, Nat10, Spmip7, Mob3b, Tmem219, Catsper2, Srm, Rpl22l1,
A130051J06Rik, Tmx2, Rap2a, Dipk1a, Psmd14, Igkv9-124, Tnf, Dlg1, Isg20, S100a11, Alg12, Qsox1, Plau, Vgll4, Prpf40b, Slc9a6, Pex10, Egr3, Poc5, Hmgn5, Gpd2, Gnb2, Mapt, Fosl2, Cln3,
Mycbp2, Xtbd1, Reep5, Ncapd2, Glipr1, Glis2, Dtnbp1, Prmt7, Rab36, Cptp, Krabd3, Lpin1, Txnip, Lrpprc, Dad1, Mpst, Gna13, Sumf2, Zfp280d, Arhgef40, Fbxw8, Mrps14, Tomm40, Sema4d, Prpf19,
Cklf, Arhgap6, Zfhx4, Tmx1, Pdhb, Acbd4, Zcrb1, Tbc1d10b, Spry1, Srrm3, Clns1a, Itsn2, Kdm5b, Aen, Slc39a9, Sfmbt1, Calm2, Capns1, Ighv5-17, Ell, Wdcp, Hmx2, Ddhd1, Zbtb4, Pomt2,
Dyrk3, Ralgapb, Wdtc1, Zbtb11, Zfp235, Slc22a15, Plaa, Cdca8, Fastkd5, Dlgap4, Naa40, Rad21, Zdhhc20, Eefsec, Fscn1, Slc25a12, Slc9a5, Mynn, Rad51d, Orc1, Cdk8, Mul1, A1bg, Trem1, Exoc7,
Sirpd, Msto1, Ttc14, Trib2, Basp1, P2ry12, Ttll13, Glb1, Nfe2l2, Gga3, Ube2j1, Chrac1, Polr3f, Arpc4, Secisbp2l, Paox, Ip6k2, Rimkla, Stag3, Dnajc4, Sema3c, Pals2, Lemd3, Mrpl53, Ppp3ca,
Thnsl1, Tagap, Aven, Surf1, Pgap1, Mthfd2l, Slc66a3, Psme3ip1, Rassf2, Rps6ka3, Ivl, Phb2, H3-3a, Lin54, Map9, Abcc1, Mpdz, Rps14, Arfgap2, Pank4, Rasl2-9, Srebf1, Tgfb1i1, E2f7, Gpkow,
Xrcc6, Fkbp8, Zfp414, Lrp11, Dvl2, Agpat5, Tmem242, Etf1, Vcl, Cerkl, Utp23, Wdr31, Mpv17l2, Zfp553, Timmdc1, Polr2e, Ttl, Gm10720, Nfkbil1, Rex1bd, 2410137M14Rik, Fancc, H1f10, Dst, Acaa1a,
Glce, Lancl2, Fbxw10, Ahsa1, Polr1e, Zfp706, Plgrkt, Gpr171, Huwe1, Vcam1, Ube2m, Copz1, Rffl, Atxn7, Spg11, Zbtb24, Zfp715, Gm17617, Prdm9, Rars1, Isg15, Efnb1, Tor3a, Rnf19a, Gm9958

Transcription factor: Kmt2a (lysine (K)-specific methyltransferase 2A)
